Kinase: MAP3K20 (mitogen-activated protein kinase kinase kinase 20)
Organism: Homo sapiens
Source: KEA3, GTEx.coexp library
Content: genes co-expressed with the kinase across GTEx samples

Co-expressed genes (300):
AAMDC, ABCB7, ABCC9, ACOT2, ACTN2, ACTR1A, ACVR2B-AS1, ADCY9, ADSL, AGL, ALKBH5, ALPK3, AMOTL1, ANO5, ANO6, AP1S2, ARHGAP10, ARIH2, ASB10, ASB11, ASB2, ASB5, ASB8, ATE1, BAG2,
BCL2L13, BCL7B, BECN1, BTBD1, C10orf71, C19orf47, C22orf39, CACNA2D1, CAND2, CAP2, CAPZA2, CAV3, CAVIN4, CBLL1, CCDC127, CCDC69, CDC37L1, CFL2, CHCHD3, CHCHD4, CLIC5, CLIP1, CMYA5, CNBP, COPS5,
COQ7, COQ8A, COQ9, COX10, CSDE1, CTF1, CUEDC1, CUL4A, CUL5, DCAF6, DDX1, DDX19A, DES, DIP2C, DLD, DMD, DMPK, DNAJB5, DNAJB6, DUSP3, E2F6, EHBP1L1, EIF2B3, ENO3, EPM2A,
EYA4, FAM185A, FASTKD2, FBXO30, FHL1, FHL3, FILIP1, FLII, FLNC, FUNDC2, FYCO1, FYTTD1, GIN1, GNPAT, GPD1L, GPN3, GTPBP8, GYG1, GYS1, HACD1, HADHA, HADHB, HCCS, HDAC4, HIF1AN,
HMGN3-AS1, HOXA4, HSF2, HSPB2, HSPB6, HSPB8, IDH3A, ILRUN, IPO7, ITGA7, JPH2, KANK2, KBTBD12, KCNQ4, KIAA1143, KIF13A, KLHL21, KLHL41, KPNA1, KPNA3, KPNA4, KPNA6, LARGE1, LARP7, LDB3,
LMOD2, LMOD3, LRRC2, LRRC47, MAF1, MALSU1, MAP3K20-AS1, MAST2, MBNL1-AS1, MEF2D, MFN2, MITF, MNAT1, MRPL10, MRPS17, MRPS9, MSRB3, MTCP1, MTLN, MYO18B, MYOM1, MYOM3, MYPN, NAA30, NDUFAF2,
NDUFS4, NEXN, NFE2L1, NFIC, NFU1, NIBAN1, NIPSNAP2, NNT, NRAP, NSMCE2, NUBPL, NXN, OBSCN, OGDH, PACSIN3, PAIP1, PALLD, PCGF6, PDAP1, PDCL3, PDE4D, PDE4DIP, PDHB, PDHX, PDLIM3,
PDLIM5, PDZRN3, PFKM, PGM1, PGM5, PHTF2, PLAA, PLCD4, PLPP7, POLR3GL, POPDC1, POPDC1-AS1, POPDC3, PPP1CB, PPP1R12B, PPP1R3A, PPP2R3A, PPTC7, PRKAA2, PRKAB2, PRKAG1, PRKAR2A, PRKN, PRKRA, PROB1,
PSMC1, PSMD7, PTGES3L, PYGO1, RAB12, RAD23A, RAP1A, RBM24, RDH14, RERE, RGMA, RHOQ, RILPL1, RPL3L, RPP14, RPTOR, RRP15, RWDD1, RWDD2B, SATL1, SBDS, SCHIP1, SCMH1, SETD3, SETD7,
SGCA, SGCB, SGCD, SGCG, SH3BGR, SLAIN2, SLC25A12, SLC2A4, SLMAP, SMPX, SMYD1, SORBS1, SPEG, SRF, SRL, SSPN, STBD1, STRN3, STYXL2, SUCLA2, SVIL, SYDE2, SYNC, SYNJ2BP, SYNM,
SYNPO2, TAB2, TACC2, TAF12-DT, TBC1D1, TEAD1, THAP11, TIMM44, TMEM143, TMEM38B, TMOD1, TOR1AIP1, TPM1, TRDN, TRIM52-AS1, TRIM54, TSTD2, TTC23, TTC33, TTF1, TTN, TXLNB, UBE2D4, UBE2G1, UBE3A,
UBE3B, UBE3C, UBR3, UBXN2A, UFSP2, UNC45B, USO1, USP13, USP28, UTP11, VCL, VDAC2, VEZF1, VPS37A, VWA8, WBP4, WWP1, ZCWPW2, ZNF106, ZNF407, ZNF41, ZNF784, ZNG1B, ZSCAN21, ZYG11B
